GO term: L-aspartate import across plasma membrane
Species: Sus scrofa
Database: Gene Ontology annotations
Description: The directed movement of L-aspartate from outside of a cell, across the plasma membrane and into the cytosol.
Identifier: GO:0140009
Parent terms: is a L-aspartate transmembrane transport; is a amino acid import across plasma membrane
Aspect: biological process
Evidence codes: IBA biological aspect of ancestor; IEA electronic annotation

Genes annotated directly (5):
- SLC1A5 (solute carrier family 1 member 5): involved in, IBA
- SLC1A1 (solute carrier family 1 member 1): involved in, IEA
- SLC1A6 (solute carrier family 1 member 6): involved in, IEA
- SLC1A3 (solute carrier family 1 member 3): involved in, IBA; IEA
- SLC1A4 (solute carrier family 1 member 4): involved in, IEA
